# Alveolar progenitor cell, Mammary gland

Organism: Mus musculus
Source: CellMarker 2.0
Tissue: Mammary gland
Condition: normal

Marker genes (7):
- Kit (Kit proto-oncogene receptor tyrosine kinase): single-cell sequencing (PMID 29225342)
- Cd14 (CD14 antigen): single-cell sequencing (PMID 29225342)
- Csn2 (casein beta): single-cell sequencing (PMID 29225342)
- Glycam1 (glycosylation dependent cell adhesion molecule 1): single-cell sequencing (PMID 29225342)
- Aldh1a3 (aldehyde dehydrogenase family 1, subfamily A3): single-cell sequencing (PMID 29225342)
- Wap (whey acidic protein): single-cell sequencing (PMID 29225342)
- Lalba (lactalbumin, alpha): single-cell sequencing (PMID 29225342)

Papers: Differentiation dynamics of mammary epithelial cells revealed by single-cell RNA sequencing. Nature communications 2017 (PMID 29225342)
